# Rsf1 (Repressor splicing factor 1)

Organism: Drosophila melanogaster
Source: ChIP-Atlas target genes
Method: ChIP-seq peaks within 1 kb of the transcription start site, averaged over public experiments; at most 1,000 genes are listed

Genes ranked by mean peak score (1000):
CG42340, CG3918, CG6621, Snx27, Sar1, TER94, PpV, Abl, CG8611, lectin-22C, Su(dx), CG6966, CG42446, CG17931, Wdr62, CG17746, c12.2, c12.1, Vha55, Snx3, G9a, PolI, CG3038, p47, esc,
Drp1, hpo, CG15120, Ets97D, Hrs, Ubc6, Cks30A, Galphai, RpL23A, Unc-76, CG16903, RpL30, fs(1)N, DAAM, Tlk, Rala, PhKgamma, Set2, CG1998, trbd, dmt, CG3548, ATPsynF, l(3)psg2, CG11050,
Dlg5, CG4970, Fancm, bun, CG6420, CG14244, tej, mRpL13, CG10602, THADA, Hers, inc, Ilk, CG14795, Trmt112, Mnn1, RpL7, Ripalpha, Roc2, Buffy, Atox1, cyst, CG9175, csw, CG2017,
smg, CG5087, Sap-r, Khc-73, beta-PheRS, RYBP, stl, CycB, Nrg, CG8950, Mov10, RpS29, Lac, wake, loco, CG2790, CG12851, Socs36E, CG17681, Pomp, Epg5, Git, Elp2, RpS30, RpL41,
NaCP60E, RpL14, Nelf-E, eIF3d1, GILT2, RhoGAP19D, CG1812, porin, SmydA-3, hppy, CG9902, smo, CG17078, CycA, CrebB, Tpst, CG46311, Rpp20, COX6B, CG33932, CG18809, Nct, CG7006, Usp15-31, CG14252,
CG5114, SNF4Agamma, CG7276, CG7275, CycT, oc, CSN6, NAT1, PolA1, CG2059, CG1677, CG3407, CG2924, LeuRS-m, Dhc64C, mRpL53, CG33155, AGO1, Zdhhc8, BCL7-like, CG4502, Lk6, Uch-L5, Jarid2, mib1,
Jasper, CG15528, nanos, CG11779, fy, emb, PAN3, CG32486, Map205, Mat1, CG10418, kuk, Keap1, Rab26, Pc, MFS16, CG34203, ave, Rpn6, RhoBTB, Ide, Meltrin, CG18278, Gbeta76C, CG8765,
ash1, Taf6, jar, alt, CG7655, pds5, Mppe, r-l, dmrt93B, Caf1-180, CG33170, CG33169, lace, MESR6, PIG-C, Dpm2, CG12016, alien, Try29F, CG18661, N, QIL1, CtsB, amrt, ro,
T48, Chchd3, vimar, CG30156, CG17002, CG10600, CG9344, CG15650, mad2, trx, TAF1C-like, MESK2, AdipoR, unc-5, mys, fs(1)h, BTBD9, Atg8a, stx, ras, Uba1, CG9018, ACXD, Fibp, Deaf1,
CG4627, AQP, spg, Cul1, CG12159, Apc, cal1, fzy, cni, oaf, Slh, Mms19, Kat60, ATPsynB, RpL3, CG6693, CG15362, CG15356, Top2, CG10026, CG4612, Brca2, lute, promL, Gint3,
CG42306, Nelf-A, CG3337, Socs16D, Tsp39D, tank, CG12194, CG31457, hts, CkIIbeta, CalpA, Nup62, CG7997, pod1, CG12236, C3G, CG9107, htk, Uba5, OstDelta, CG14488, Zmynd8, Pde11, CG15160, CG13096,
Pi3K68D, alph, CG31041, Atpalpha, Sfp26Ad, Gpdh1, Elp1, Csk, RpS16, CG4294, atl, Syx18, wap, Usp2, lin, Pgi, RpL11, ORY, RpS28a, Mgat2, Axn, unk, Gyf, fl(2)d, CG13339,
Usp32, Rab8, Rint1, RhoGEF4, CG3626, Gga, Ino80, Aptx, Su(H), CIAPIN1, Pop2, CG6928, Taf1, CG9630, Prosalpha5, CG31021, CG2246, ric8a, eIF4G2, CG33111, Spec2, RpL13A, Dph4, betaCOP, zpg,
l(2)k10201, Rexo5, Non1, Nsun5, CG42359, Claspin, UQCR-Q, CG34250, ast, S, Tmem18, Dyb, DUBAI, CG6073, CG34130, Hr39, CG32107, CG31626, yrt, garz, CG8841, RFeSP, CG5916, Mic26-27, Wee1,
unc-119, CG31122, CG10864, ey, Ziz, Obp28a, Idh3b, Cf2, CG3008, Rpt2, CG13599, ush, CG3847, robo1, slmb, conv, Sps1, CG8892, CG5793, CG34126, NiPp1, CG6805, goe, Cog8, Dd,
CG1486, Sxl, Tsp42Ee, Tsp42Ed, cib, SCaMC, PDCD-5, MED10, Hsc20, CG6791, rumi, Usp12-46, CG7029, Trc8, Rca1, pr, neb, COX7AL2, CG10874, CG11964, bel, Tis11, CG3764, CG30471, mid,
TAF1B, Invadolysin, Top1, CG5674, CG3808, CG13949, l(2)05714, CG14043, Tsp96F, SppL, bbc, CG44001, CG44000, CG33995, CG31650, mIF2, polo, CG30195, CG2852, Plc21C, Dpm3, dome, Ubqn, cnn, Golgin97,
CSN7, GstS1, Rab21, Coa7, Aldh-III, mus301, Setx, VhaAC45, Gnptab, pkaap, crp, Vps16A, TrpRS, cic, LPCAT, icln, RhoGAP54D, dia, Rhau, Mapmodulin, dco, Cbl, rux, MCTS1, CG42806,
Ltn1, CG9300, mahj, PTP-ER, CG11444, Jra, aux, CG31516, nmo, Pop4, Ube3a, CG7600, Sse, trh, CG31729, Galk, CG5068, CkIalpha, dgo, Prosbeta5, Sfmbt, CG5439, CG43925, eIF4H1, CG34015,
sra, Bin1, Lnk, CG9875, CG3500, bchs, lin-52, CG15771, CG18011, LanB2, spag, DnaJ-60, CG42568, Vamp7, U4-U6-60K, Sting, CG7564, RpL19, CG3776, SoYb, Ndf, CG31875, Spt7, CG15814, Ufl1,
CG1943, kkv, CG1172, chb, RpS23, SMC1, Hsp68, CG7156, 14-3-3epsilon, Sec61alpha, Daxx, bocks, CG8312, Tapdelta, Cpsf160, Asx, Tfb5, SelT, Rtnl1, CG31917, Ufd1, NaPi-III, rg, CG32767, CG15465,
Pits, dachs, CheA29a, Tango5, RNASEK, Hacd2, msk, Arp3, Rab35, milt, RpL34b, CG8132, CG8089, CG7544, Sf3a1, Irc, tefu, Hsc70-4, mthl14, E(bx), aqz, TfIIA-S, Pli, PlexB, Rfx,
CG14657, RpL22, LysRS, Ipk1, Dso2, Hecw, RpL17, cos, Dhx15, tna, Sgt1, wac, DIP2, CG33217, l(2)34Fd, Rab14, Fmr1, mRpS21, Droj2, CG7692, unc-4, WASp, CG4049, CG3253, Ptpmeg2,
Rabex-5, Yif1, CG6425, dup, SRPK, RpL36, Mybbp1A, Sos, CG16888, CG30428, MEP-1, CG42245, pic, CG7966, CG13917, cert, Polr2H, CG11247, CG33632, TBPH, Remo, RpL37-1, Capr, JMJD4, CG10171,
Nipped-A, ERR, Atg18a, crok, CG6583, PDZ-GEF, Sirup, CG7227, Doa, CG33203, omd, flfl, retm, frj, Sirt2, CG4360, Rab30, Caper, vas, solo, TfIIS, Mpcp2, CG43246, spin, Grip91,
trr, mRpL16, fwd, RpL23, CG13531, slmo, IPIP, CG34179, l(3)05822, Dlc90F, Rho1, CG8414, nsl1, c(3)G, Acyp2, Phf7, Nnf1a, HnRNP-K, CG9577, PRL-1, EndoGI, CSN3, CG11456, Rs1, RagC-D,
CG30373, TTLL4B, SkpA, Hmt4-20, CG9992, CG4239, CG4293, Appl, Syx7, Alp1, nonA-l, Frl, CG13484, Bre1, SmE, CG34132, CG6418, Blos4, CG3662, rdgBbeta, Ugt316A1, Sfxn2, CG4853, Or9a, Neb-cGP,
mRpL47, Kdm3, CG8176, Itpr, p23, shtd, CG6299, CG6294, FucT6, cmet, cana, Rab2, Mob4, raskol, CG8173, arr, CG3744, CG31381, CG11089, CG32409, MCU, jumu, obe, Trissin, Mfe2,
Klp98A, mthl1, SNRPG, RIOK2, GlnRS, brv3, Pi4KIIIalpha, pan, mor, Hel89B, Spt20, Paip2, Nuak, klar, BORCS6, egl, Dpit47, CG13560, Adf1, Drat, Cyt-b5, px, CG11362, Ent1, Rme-8,
Naus, Nf-YB, CG10462, mRpS16, cg, modSP, Svil, rgr, RpS25, Lnpk, CG4820, Rpn1, l(3)04053, CG7369, nmd, wapl, CG5273, Strip, Gtpx, CG31637, Gug, CG6983, Rpt3, CG11122, Galphaq,
CG45086, TppII, ND-MWFE, Pep, Iswi, CG33672, Mvk, jagn, Sf3b1, Nle, ERp44, CG3632, tun, CG8249, MED25, Hs6st, Atf-2, Brr2, CG10516, Atx2, CG10232, sgll, muc, CG2993, hyd,
ssh, Nmnat, Cdc5, CG1233, HSPC300, CG3163, xmas, baz, sta, eas, Spn, Jupiter, CG14710, CG8064, CG14312, pps, blw, Dip-C, CG42260, Pglym78, CG12702, CG11882, rngo, Cdc50, bug,
Ssdp, Diap2, CG7985, drpr, tko, schlank, Spt6, Rrp42, Prosbeta1, SCCRO4, Pex23, RhoGEF3, tws, Ctr1B, Coq2, Vsx2, hoip, Pka-C1, COX4, Kdm5, Tsp26A, glo, COX5A, CG6962, CG31368,
mtgo, Phs, Taf9, mei-38, Rab27, CG8993, CG1317, PolA2, CG31064, hng1, Isha, RpS26, Sik3, CG42855, CG6479, hay, HemK1, CG42536, CG42535, CG34001, Su(z)12, Pfdn6, Usp1, plx, Rab23,
Crtc, neur, hyx, ATbp, CG7945, CG33986, eIF2gamma, Su(var)3-9, Set, Fsn, Dp, CG12986, dgrn, Sec20, sigmar, l(2)dtl, TRAM, cno, P5cr-2, CG5823, toy, Hydr1, CG9776, CG18659, CG14645,
Orai, CG8675, CG5721, mam, RN-tre, CG17486, Ero1L, eIF2A, Kpc1, CG42542, Rab5, Axud1, SmD2, Cpes, CG5569, CG18048, Asator, vih, myo, CG10646, spoon, Usp16-45, Tim17b, FBXO11, nudC,
CG9674, hang, AnxB11, Surf6, RhoGAP92B, Slbp, Rpn2, regucalcin, CG1492, Sbf, Not1, Nt5c, Srrm1, Eaf, hiw, ND-B18, Vps28, CG12054, ATPsynC, yps, sqh, dtn, bs, Polr2F, CG2656,
CG14610, nod, CG3638, CstF64, CG31224, Tbc1d15-17, CG11617, sba, CG31141, nudE, CG6707, CG46387, sax, Nop17l, RtGEF, La, Past1, RpS5a, Chchd2, MED4, Mbs, Diap1, RpL5, CG17490, CG18528,
IFT52, COX5B, Gale, DIP-iota, CG34345, spn-B, Afti, ATPsynE, CG31957, Usp10, Slik, Rpn8, pcs, gro, CG8861, grn, Nacalpha, vlc, CycB3, Uch, CG34174, osa, bai, Ythdf, Pxt,
CG2519, CG12163, CG7326, Dora, Yod1, CG15213, Abd-B, Pp1-87B, NANS, bys, RpS6, step, CG1416, Sans, SCCRO3, CG30059, gnu, NHP2, ox, mRpL18, Taz, Dgkepsilon, bic, CG17574, Nf1
